microRNA set: PRSS45
Species: Homo sapiens
Database: miEAA, miRTarBase mature

microRNAs (7):
hsa-miR-3714, hsa-miR-4708-3p, hsa-miR-4722-5p, hsa-miR-6808-5p, hsa-miR-6893-5p, hsa-miR-765, hsa-miR-940
